Organism: Drosophila melanogaster
Source: Gene Ontology annotations
Aspect: biological process
Evidence codes: IBA biological aspect of ancestor

Genes annotated directly (1):
- Parg (Poly(ADP-ribose) glycohydrolase): involved in, IBA

GO term: ATP generation from poly-ADP-D-ribose
The process of generating ATP in the nucleus from poly-ADP-D-ribose. Nuclear ATP generation is required for extensive chromatin remodeling events that are energy-consuming.
Identifier: GO:1990966
Parent terms: is a macromolecule metabolic process; is a ATP metabolic process
